# abnormal retina layer morphology

Organism: Mus musculus
Source: Mouse Genome Informatics, Mammalian Phenotype annotations of single-gene genotypes
Further genes annotated only to more specific terms: 491

any structural anomaly of any of the layers that make up the retina

Genes whose perturbation gives this phenotype (31):
- Nectin1 (nectin cell adhesion molecule 1): Nectin1<tm1Ytk>/Nectin1<tm1Ytk> PMID:15728677
- Adam9 (ADAM metallopeptidase domain 9): Adam9<tm1Bbl>/Adam9<tm1Bbl> PMID:19409519
- Agtpbp1 (ATP/GTP binding protein 1): Agtpbp1<pcd-8J>/Agtpbp1<pcd-8J>
- Tcm (total cataract with microphthalmia): Tcm/Tcm PMID:16104381
- Lyst (lysosomal trafficking regulator): Lyst<bg-grey>/Lyst<bg-grey> PMID:16518687
- Crx (cone-rod homeobox): Crx<tm1Clc>/Crx<tm1Clc> PMID:24516401; Crx<tm1.1Smgc>/Crx<tm1.1Smgc> PMID:24516401; Crx<tm1.1Smgc>/Crx<+> PMID:24516401; 1 more
- Map3k1 (mitogen-activated protein kinase kinase kinase 1): Map3k1<goya>/Map3k1<goya> PMID:26542706
- Impg2 (interphotoreceptor matrix proteoglycan 2): Impg2<em1Visu>/Impg2<em1Visu> PMID:32265257
- Opa3 (optic atrophy 3): Opa3<m1Votr>/Opa3<m1Votr> PMID:18222992
- Lrp5 (low density lipoprotein receptor-related protein 5): Lrp5<tm1Dgen>/Lrp5<tm1Dgen>
- Tlr4 (toll-like receptor 4): Tlr4<lps-del>/Tlr4<lps-del> PMID:18981228
- Cfh (complement component factor h): Cfh<tm1Mbo>/Cfh<tm1Mbo> PMID:17921253
- Pdgfrb (platelet derived growth factor receptor, beta polypeptide): Pdgfrb<tm9Sor>/Pdgfrb<tm9Sor> PMID:14624252
- Sirt1 (sirtuin 1): Sirt1<tm1Fwa>/Sirt1<tm1Fwa> PMID:12960381
- Prph2 (peripherin 2): Prph2<Rd2>/Prph2<+> PMID:3830736
- Otx2 (orthodenticle homeobox 2): Otx2<tm1Sia>/Otx2<+> PMID:7590242
- Cacna2d4 (calcium channel, voltage-dependent, alpha 2/delta subunit 4): Cacna2d4<lob>/Cacna2d4<lob> PMID:11053310
- Krd (kidney and retinal defects): Krd/Krd<+> PMID:7835879
- Elovl2 (ELOVL fatty acid elongase 2): Elovl2<em1Haml>/Elovl2<em1Haml> PMID:31943697
- Nectin3 (nectin cell adhesion molecule 3): Nectin3<tm1Ytk>/Nectin3<tm1Ytk> PMID:15728677
- Uchl3 (ubiquitin carboxyl-terminal esterase L3 (ubiquitin thiolesterase)): Uchl3<tm1Tilg>/Uchl3<tm1Tilg> PMID:12761045
- Rho (rhodopsin): Rho<tm2(RHO/GFP)Jhw>/Rho<tm2(RHO/GFP)Jhw> PMID:16979686; Rho<tm1.1Kpal>/Rho<+> PMID:21224384
- Rpl24 (ribosomal protein L24): Rpl24<Bst>/Rpl24<+> PMID:9331275
- Large1 (LARGE xylosyl- and glucuronyltransferase 1): Large1<vls>/Large1<vls> PMID:16111892; Large1<myd>/Large1<myd> PMID:16111892
- Rs1 (retinoschisis (X-linked, juvenile) 1 (human)): Rs1<tm1.1Rom>/Y PMID:31174210; Rs1<tm2.1Rom>/Y PMID:31174210; Rs1<tm3.1Rom>/Y PMID:31174210
- Pitx2 (paired-like homeodomain transcription factor 2): Pitx2<egl1>/Pitx2<egl1>
- Sparc (secreted acidic cysteine rich glycoprotein): Sparc<tm1Cam>/Sparc<tm1Cam> PMID:9524110
- Ints15 (integrator complex subunit 15): Ints15<em1Takas>/Ints15<em1Takas> PMID:36851842
- Pax2 (paired box 2): Pax2<1Neu>/Pax2<+> PMID:8943028
- Pomgnt1 (protein O-linked mannose beta 1,2-N-acetylglucosaminyltransferase): Pomgnt1<Gt(OST179231)Lex>/Pomgnt1<Gt(OST179231)Lex> PMID:16458488
- Serpinc1 (serine (or cysteine) peptidase inhibitor, clade C (antithrombin), member 1): Serpinc1<tm1Dwr>/Serpinc1<tm1Dwr> PMID:14592998

Identifier: MP:0003727
Synonyms: abnormal retinal layer morphology
Parent terms: is a abnormal retina morphology
Child terms with annotated genes: disorganized retina layers (22); abnormal retina pigment epithelium morphology (141); abnormal retina neuronal layer morphology (451)
